protein processing
Aspergillus nidulans FGSC A4, Gene Ontology annotations

Any protein maturation process achieved by the cleavage of a peptide bond or bonds within a protein. Protein maturation is the process leading to the attainment of the full functional capacity of a protein.

Identifier: GO:0016485
Synonyms: protein maturation by peptide bond cleavage; protein maturation by peptide bond hydrolysis
Parent terms: is a proteolysis; is a protein maturation
Child terms with annotated genes: protein autoprocessing (2); protein splicing (1); mitochondrial protein processing (4); CAAX-box protein processing (2)
Aspect: biological process
Evidence codes: IBA biological aspect of ancestor; IDA direct assay; IEA electronic annotation; IMP mutant phenotype

Genes annotated directly (3):
- AN0122: involved in, IBA; IEA
- ANIA_01780 (aminopeptidase): involved in, IEA
- kexB (kexin KEX2): involved in, IBA; IEA | acts upstream of or within, IDA PMID:19129662; IMP PMID:19129662

Genes annotated directly: involved in, IBA (6):
ANIA_01573, ANIA_03091, ANIA_01372, ANIA_03321, atg4, ANIA_06487

Further genes annotated to more specific terms (9):
- ANIA_00747 (mitochondrial processing peptidase)
- ANIA_00910 (phosphatidylserine decarboxylase 1)
- ANIA_01104 (mitochondrial-processing protease subunit alpha)
- ANIA_04557 (ATP-dependent metallopeptidase FtsH/Yme1/Tma family protein)
- ANIA_06528 (CAAX prenyl protease)
- ANIA_11231 (zinc metalloprotease)
- atp23
- prp8 (U4/U6-U5 snRNP complex subunit PRP8)
- PSD2
